Set: Cercopithecine betaherpesvirus 5 membrane protein RL11A (gene: RL11A)
Species: Homo sapiens
Database: Enrichr library Virus-Host PPI P-HIPSTer 2020
Set type: human proteins that interact, or are predicted to interact, with a virus or viral protein
Resource: http://phipster.org/

Genes (39):
FCRLA YWHAB B2M EGFR PFAS GRB2 YWHAE STAT3 SFN FASLG CD8A YWHAZ ADRB2 UBC STAT1 YWHAQ VCPIP1 VARS1 HMCN2 ATM FN1 RAPH1 YWHAH YWHAG DIAPH1
SRPK2 ARHGEF4 BAG3 SRC LILRB1 ELAVL1 IL1RAPL1 CLTC TTN VCAM1 CLTCL1 LILRB2 EZR KIR3DS1
